# flavin adenine dinucleotide binding

Organism: Saccharomyces cerevisiae S288C
Source: Gene Ontology annotations
Aspect: molecular function
Evidence codes: IBA biological aspect of ancestor; IDA direct assay; IEA electronic annotation; IMP mutant phenotype

Binding to FAD, flavin-adenine dinucleotide, the coenzyme or the prosthetic group of various flavoprotein oxidoreductase enzymes, in either the oxidized form, FAD, or the reduced form, FADH2.

Genes annotated directly (5):
- BNA4 (kynurenine 3-monooxygenase): enables, IDA PMID:23575632; IEA
- ILV2 (acetolactate synthase catalytic subunit): enables, IDA PMID:15709745; IEA; IBA
- NCP1 (NADPH--hemoprotein reductase): enables, IBA; IEA
- SDH1 (succinate dehydrogenase flavoprotein subunit SDH1): enables, IDA PMID:18279395; IMP PMID:1939170; IEA
- TAH18 (NAPDH-dependent diflavin reductase): enables, IBA; IEA

Genes annotated directly: enables, IEA (12):
ALO1, COQ6, DLD2, DLD3, DUS1, DUS3, DUS4, ERG1, GLT1, MTO1, SDH9, SMM1

Genes annotated directly: enables, IEA; IBA (6):
AIM45, GLR1, FMO1, POX1, LPD1, DLD1

Genes annotated directly: enables, IBA (5):
AIF1, ERV1, ERV2, IRC15, MET10

Further genes annotated to more specific terms (7):
- ERO1 (ER oxidoreductin)
- MET12 (methylenetetrahydrofolate reductase (NAD(P)H) MET12)
- MET13 (methylenetetrahydrofolate reductase (NAD(P)H) MET13)
- PHR1 (deoxyribodipyrimidine photo-lyase PHR1)
- PUT1 (proline dehydrogenase)
- YHB1 (flavohemoglobin)
- YNL234W (uncharacterized protein)

Identifier: GO:0050660
Synonyms: FAD or FADH2 binding; flavine-adenine dinucleotide binding
Parent terms: is a nucleotide binding; is a anion binding
Child terms with annotated genes: FAD binding (14)
